Organism: Homo sapiens
Source: miEAA, miRTarBase mature

microRNAs (2):
- hsa-miR-26b-5p
- hsa-miR-361-3p

microRNA set: WRAP73
